Gene set: GOMF__3S_3_HYDROXYACYL_COA_DEHYDROGENASE_NADPLUS_ACTIVITY
Species: Mus musculus
Database: MSigDB 2026.2.Mm, GO molecular function
Description: (3S)-3-hydroxyacyl-CoA dehydrogenase (NAD+) activity
Exact source: GO:0003857

Members (5):
- Ehhadh (enoyl-Coenzyme A, hydratase/3-hydroxyacyl Coenzyme A dehydrogenase)
- Hadh (hydroxyacyl-Coenzyme A dehydrogenase)
- Hadha (hydroxyacyl-CoA dehydrogenase trifunctional multienzyme complex subunit alpha)
- Hsd17b10 (hydroxysteroid (17-beta) dehydrogenase 10)
- Hsd17b4 (hydroxysteroid (17-beta) dehydrogenase 4)
